Organism: Homo sapiens
Source: Harmonizome dataset HMDB Metabolites of Enzymes
Set type: metabolite
Association: protein-metabolite associations by manual literature curation
Measurement: association by literature curation

Genes (120):
- GMIP (GEM interacting protein)
- DAGLA (diacylglycerol lipase alpha)
- PNPLA2 (patatin like domain 2, triacylglycerol lipase)
- PNPLA3 (patatin like domain 3, 1-acylglycerol-3-phosphate O-acyltransferase)
- PLCE1 (phospholipase C epsilon 1)
- RASSF1 (Ras association domain family member 1)
- MYO9B (myosin IXB)
- PNPLA4 (patatin like domain 4, phospholipase and triacylglycerol lipase)
- PGS1 (phosphatidylglycerophosphate synthase 1)
- PRKCG (protein kinase C gamma)
- PRKCD (protein kinase C delta)
- UNC13C (unc-13 homolog C)
- AWAT2 (acyl-CoA wax alcohol acyltransferase 2)
- LIPC (lipase C, hepatic type)
- RASGRP4 (RAS guanyl releasing protein 4)
- RAPGEF2 (Rap guanine nucleotide exchange factor 2)
- PRKCI (protein kinase C iota)
- DGAT2L6 (diacylglycerol O-acyltransferase 2 like 6)
- PLCD3 (phospholipase C delta 3)
- PRKD2 (protein kinase D2)
- AWAT1 (acyl-CoA wax alcohol acyltransferase 1)
- PLCB2 (phospholipase C beta 2)
- CDC42BPG (CDC42 binding protein kinase gamma)
- DAGLB (diacylglycerol lipase beta)
- TNS2 (tensin 2)
- PRKCH (protein kinase C eta)
- DGKA (diacylglycerol kinase alpha)
- PLCH2 (phospholipase C eta 2)
- GAL3ST1 (galactose-3-O-sulfotransferase 1)
- RASGRP1 (RAS guanyl releasing protein 1)
- SNTG1 (syntrophin gamma 1)
- PRKCE (protein kinase C epsilon)
- CDS1 (CDP-diacylglycerol synthase 1)
- VAV3 (vav guanine nucleotide exchange factor 3)
- SGMS2 (sphingomyelin synthase 2)
- LIPG (lipase G, endothelial type)
- PLPP3 (phospholipid phosphatase 3)
- RASGRP3 (RAS guanyl releasing protein 3)
- STAC3 (SH3 and cysteine rich domain 3)
- DGKE (diacylglycerol kinase epsilon)
- PRKD1 (protein kinase D1)
- MOGAT3 (monoacylglycerol O-acyltransferase 3)
- UNC13B (unc-13 homolog B)
- CDIPT (CDP-diacylglycerol--inositol 3-phosphatidyltransferase)
- DGKZ (diacylglycerol kinase zeta)
- LIPF (lipase F, gastric type)
- AGK (acylglycerol kinase)
- ARHGEF28 (Rho guanine nucleotide exchange factor 28)
- DGKK (diacylglycerol kinase kappa)
- RAF1 (Raf-1 proto-oncogene, serine/threonine kinase)
- PLCB1 (phospholipase C beta 1)
- DGKH (diacylglycerol kinase eta)
- CDC42BPA (CDC42 binding protein kinase alpha)
- PLEKHM1P1 (pleckstrin homology and RUN domain containing M1 pseudogene 1)
- PLCD4 (phospholipase C delta 4)
- CHN1 (chimerin 1)
- CDC42BPB (CDC42 binding protein kinase beta)
- UNC13A (unc-13 homolog A)
- PNLIPRP2 (pancreatic lipase related protein 2 (gene/pseudogene))
- DGAT2 (diacylglycerol O-acyltransferase 2)
- ROCK1 (Rho associated coiled-coil containing protein kinase 1)
- ARHGAP45 (Rho GTPase activating protein 45)
- TRPC3 (transient receptor potential cation channel subfamily C member 3)
- PLCG1 (phospholipase C gamma 1)
- DEF8 (differentially expressed in FDCP 8 homolog)
- MOGAT1 (monoacylglycerol O-acyltransferase 1)
- PLCH1 (phospholipase C eta 1)
- PLCD1 (phospholipase C delta 1)
- CDS2 (CDP-diacylglycerol synthase 2)
- PCYT1A (phosphate cytidylyltransferase 1A, choline)
- ARHGEF2 (Rho/Rac guanine nucleotide exchange factor 2)
- DGKQ (diacylglycerol kinase theta)
- VAV2 (vav guanine nucleotide exchange factor 2)
- PRKD3 (protein kinase D3)
- SGMS1 (sphingomyelin synthase 1)
- MOGAT2 (monoacylglycerol O-acyltransferase 2)
- STAC (SH3 and cysteine rich domain)
- LIPE (lipase E, hormone sensitive type)
- CIT (citron rho-interacting serine/threonine kinase)
- CEL (carboxyl ester lipase)
- PLCB4 (phospholipase C beta 4)
- PLCG2 (phospholipase C gamma 2)
- PNLIPRP3 (pancreatic lipase related protein 3)
- PRKCA (protein kinase C alpha)
- PITPNM1 (phosphatidylinositol transfer protein membrane associated 1)
- DGKI (diacylglycerol kinase iota)
- KSR2 (kinase suppressor of ras 2)
- ARAF (A-Raf proto-oncogene, serine/threonine kinase)
- RASSF5 (Ras association domain family member 5)
- CHPT1 (choline phosphotransferase 1)
- PRKCQ (protein kinase C theta)
- PNLIP (pancreatic lipase)
- RACGAP1 (Rac GTPase activating protein 1)
- AKAP13 (A-kinase anchoring protein 13)
- MYO9A (myosin IXA)
- BRAF (B-Raf proto-oncogene, serine/threonine kinase)
- PLEKHM3 (pleckstrin homology domain containing M3)
- PLCZ1 (phospholipase C zeta 1)
- PRKCZ (protein kinase C zeta)
- RASGRP2 (RAS guanyl releasing protein 2)
- TRPC6 (transient receptor potential cation channel subfamily C member 6)
- DGKB (diacylglycerol kinase beta)
- PLPP1 (phospholipid phosphatase 1)
- DGKG (diacylglycerol kinase gamma)
- ROCK2 (Rho associated coiled-coil containing protein kinase 2)
- PLPP2 (phospholipid phosphatase 2)
- TRPC7 (transient receptor potential cation channel subfamily C member 7)
- PDZD8 (PDZ domain containing 8)
- PLEKHM1 (pleckstrin homology and RUN domain containing M1)
- DGAT1 (diacylglycerol O-acyltransferase 1)
- PLCB3 (phospholipase C beta 3)
- STAC2 (SH3 and cysteine rich domain 2)
- KSR1 (kinase suppressor of ras 1)
- DGKD (diacylglycerol kinase delta)
- PRKCB (protein kinase C beta)
- ARHGAP29 (Rho GTPase activating protein 29)
- CHN2 (chimerin 2)
- VAV1 (vav guanine nucleotide exchange factor 1)
- LPL (lipoprotein lipase)
- PNLIPRP1 (pancreatic lipase related protein 1)

Set: DG(22:1(13Z)/20:2(11Z,14Z)/0:0)
Link: http://www.hmdb.ca/metabolites/HMDB07631
